Organism: Drosophila melanogaster
Source: Alliance of Genome Resources disease annotations
Evidence codes: IEA electronic annotation

Associated genes (1):
- dpp (decapentaplegic): implicated via orthology, IEA based on Bmp4 (Mmu)

Disease: cleft palate-lateral synechia syndrome
A physical disorder that is characterized by fusion of maxilla and mandible.
Identifier: DOID:0080313
Synonyms: CPLS Syndrome; syngnathia
Parent terms: is a physical disorder; is a syndrome; is a Jaw Abnormalities; is a Mouth Abnormalities
